# MP_ABNORMAL_COMMON_LYMPHOCYTE_PROGENITOR_CELL_MORPHOLOGY

Organism: Mus musculus
Source: MSigDB 2026.2.Mm, Mammalian Phenotype Ontology

any structural anomaly of a progenitor cell committed to the lymphoid lineage

Members (20):
Arid3a, Bcl11a, Cxcl12, Fancc, Flt3l, Gimap5, Hmgb3, Id2, Kras, Lmbr1l, Msi2, Myb, Ociad1, Pclaf, Pdia6, Satb1, Snrnp40, Sod1, Zfp292, Zfyve16

Exact source: MP:0008249
